Organism: Homo sapiens
Source: DisGeNET, curated associations
Class: Disease or Syndrome

Associated genes (131):
- ACP3 (acid phosphatase 3): score 0.30; CTD; 1 papers
- ADCY7 (adenylate cyclase 7): score 0.30; CTD; 1 papers
- ALOX12 (arachidonate 12-lipoxygenase, 12S type): score 0.30; CTD; 1 papers
- AQP9 (aquaporin 9): score 0.30; CTD; 1 papers
- AREG (amphiregulin): score 0.30; CTD; 1 papers
- RERE (arginine-glutamic acid dipeptide repeats): score 0.30; CTD; 1 papers
- BTG1 (BTG anti-proliferation factor 1): score 0.30; CTD; 1 papers
- C8B (complement C8 beta chain): score 0.30; CTD; 1 papers
- CALD1 (caldesmon 1): score 0.30; CTD; 1 papers
- CD8B (CD8 subunit beta): score 0.30; CTD; 1 papers
- CD14 (CD14 molecule): score 0.30; CTD; 1 papers
- CLU (clusterin): score 0.30; CTD; 1 papers
- CREM (cAMP responsive element modulator): score 0.30; CTD; 1 papers
- CTLA4 (cytotoxic T-lymphocyte associated protein 4): score 0.30; CTD; 1 papers
- DAPK1 (death associated protein kinase 1): score 0.30; CTD; 1 papers
- GADD45A (growth arrest and DNA damage inducible alpha): score 0.30; CTD; 1 papers
- DDIT3 (DNA damage inducible transcript 3): score 0.30; CTD; 1 papers
- HBEGF (heparin binding EGF like growth factor): score 0.30; CTD; 1 papers
- DUSP1 (dual specificity phosphatase 1): score 0.30; CTD; 1 papers
- DUSP2 (dual specificity phosphatase 2): score 0.30; CTD; 1 papers
- DUSP4 (dual specificity phosphatase 4): score 0.30; CTD; 1 papers
- EGF (epidermal growth factor): score 0.30; CTD; 1 papers
- EGR1 (early growth response 1): score 0.30; CTD; 1 papers
- ELF2 (E74 like ETS transcription factor 2): score 0.30; CTD; 1 papers
- CTTN (cortactin): score 0.30; CTD; 1 papers
- ETV6 (ETS variant transcription factor 6): score 0.30; CTD; 1 papers
- FCGR1A (Fc gamma receptor Ia): score 0.30; CTD; 1 papers
- FOS (Fos proto-oncogene, AP-1 transcription factor subunit): score 0.30; CTD; 1 papers
- FOSB (FosB proto-oncogene, AP-1 transcription factor subunit): score 0.30; CTD; 1 papers
- FOSL2 (FOS like 2, AP-1 transcription factor subunit): score 0.30; CTD; 1 papers
- GMPR (guanosine monophosphate reductase): score 0.30; CTD; 1 papers
- GNG11 (G protein subunit gamma 11): score 0.30; CTD; 1 papers
- GP1BB (glycoprotein Ib platelet subunit beta): score 0.30; CTD; 1 papers
- CXCL1 (C-X-C motif chemokine ligand 1): score 0.30; CTD; 1 papers
- H2AC8 (H2A clustered histone 8): score 0.30; CTD; 1 papers
- NRG1 (neuregulin 1): score 0.30; CTD; 1 papers
- HSPA6 (heat shock protein family A (Hsp70) member 6): score 0.30; CTD; 1 papers
- IGF1R (insulin like growth factor 1 receptor): score 0.30; CTD; 1 papers
- IL1RN (interleukin 1 receptor antagonist): score 0.30; CTD; 1 papers
- CXCR2 (C-X-C motif chemokine receptor 2): score 0.30; CTD; 1 papers
- ITGA2B (integrin subunit alpha 2b): score 0.30; CTD; 1 papers
- ITGB5 (integrin subunit beta 5): score 0.30; CTD; 1 papers
- JUN (Jun proto-oncogene, AP-1 transcription factor subunit): score 0.30; CTD; 1 papers
- KCNJ15 (potassium inwardly rectifying channel subfamily J member 15): score 0.30; CTD; 1 papers
- KRAS (KRas proto-oncogene, GTPase): score 0.30; CTD; 1 papers
- LPP (LIM domain containing preferred translocation partner in lipoma): score 0.30; CTD; 1 papers
- SMAD3 (SMAD family member 3): score 0.30; CTD; 1 papers
- MAP2 (microtubule associated protein 2): score 0.30; CTD; 1 papers
- MSN (moesin): score 0.30; CTD; 1 papers
- NR4A2 (nuclear receptor subfamily 4 group A member 2): score 0.30; CTD; 1 papers
- OLR1 (oxidized low density lipoprotein receptor 1): score 0.30; CTD; 1 papers
- OSM (oncostatin M): score 0.30; CTD; 1 papers
- PER1 (period circadian regulator 1): score 0.30; CTD; 1 papers
- PGM5 (phosphoglucomutase 5): score 0.30; CTD; 1 papers
- PLAUR (plasminogen activator, urokinase receptor): score 0.30; CTD; 1 papers
- PLOD2 (procollagen-lysine,2-oxoglutarate 5-dioxygenase 2): score 0.30; CTD; 1 papers
- MAPK1 (mitogen-activated protein kinase 1): score 0.30; CTD; 1 papers
- PROS1 (protein S): score 0.30; CTD; 1 papers
- SLC2A3 (solute carrier family 2 member 3): score 0.30; CTD; 1 papers
- SLC11A1 (solute carrier family 11 member 1): score 0.30; CTD; 1 papers
- STAT3 (signal transducer and activator of transcription 3): score 0.30; CTD; 1 papers
- STIM1 (stromal interaction molecule 1): score 0.30; CTD; 1 papers
- TCF7L2 (transcription factor 7 like 2): score 0.30; CTD; 1 papers
- TFDP1 (transcription factor Dp-1): score 0.30; CTD; 1 papers
- TFPI (tissue factor pathway inhibitor): score 0.30; CTD; 1 papers
- THBS1 (thrombospondin 1): score 0.30; CTD; 1 papers
- TNFAIP6 (TNF alpha induced protein 6): score 0.30; CTD; 1 papers
- TUBB2A (tubulin beta 2A class IIa): score 0.30; CTD; 1 papers
- UBE2E1 (ubiquitin conjugating enzyme E2 E1): score 0.30; CTD; 1 papers
- RNF103 (ring finger protein 103): score 0.30; CTD; 1 papers
- CXCR4 (C-X-C motif chemokine receptor 4): score 0.30; CTD; 2 papers
- NR4A3 (nuclear receptor subfamily 4 group A member 3): score 0.30; CTD; 1 papers
- DYSF (dysferlin): score 0.30; CTD; 1 papers
- H2BC8 (H2B clustered histone 8): score 0.30; CTD; 1 papers
- MAD1L1 (mitotic arrest deficient 1 like 1): score 0.30; CTD; 1 papers
- TNFRSF10C (TNF receptor superfamily member 10c): score 0.30; CTD; 1 papers
- CD83 (CD83 molecule): score 0.30; CTD; 1 papers
- KLF4 (KLF transcription factor 4): score 0.30; CTD; 1 papers
- B4GALT5 (beta-1,4-galactosyltransferase 5): score 0.30; CTD; 1 papers
- PCYT1B (phosphate cytidylyltransferase 1B, choline): score 0.30; CTD; 1 papers
- UBE3C (ubiquitin protein ligase E3C): score 0.30; CTD; 1 papers
- MTSS1 (MTSS I-BAR domain containing 1): score 0.30; CTD; 1 papers
- FCHSD2 (FCH and double SH3 domains 2): score 0.30; CTD; 1 papers
- RHOBTB1 (Rho related BTB domain containing 1): score 0.30; CTD; 1 papers
- PLK2 (polo like kinase 2): score 0.30; CTD; 1 papers
- WASF3 (WASP family member 3): score 0.30; CTD; 1 papers
- FAXDC2 (fatty acid hydroxylase domain containing 2): score 0.30; CTD; 1 papers
- BTG3 (BTG anti-proliferation factor 3): score 0.30; CTD; 1 papers
- PACSIN2 (protein kinase C and casein kinase substrate in neurons 2): score 0.30; CTD; 1 papers
- R3HDM2 (R3H domain containing 2): score 0.30; CTD; 1 papers
- TNIK (TRAF2 and NCK interacting kinase): score 0.30; CTD; 1 papers
- BLTP3B (bridge-like lipid transfer protein family member 3B): score 0.30; CTD; 1 papers
- AVL9 (AVL9 cell migration associated): score 0.30; CTD; 1 papers
- TTLL5 (tubulin tyrosine ligase like 5): score 0.30; CTD; 1 papers
- STAB1 (stabilin 1): score 0.30; CTD; 1 papers
- KAT6B (lysine acetyltransferase 6B): score 0.30; CTD; 1 papers
- MAFF (MAF bZIP transcription factor F): score 0.30; CTD; 1 papers
- TNFAIP8 (TNF alpha induced protein 8): score 0.30; CTD; 1 papers
- SIPA1L1 (signal induced proliferation associated 1 like 1): score 0.30; CTD; 1 papers
- FOXP1 (forkhead box P1): score 0.30; CTD; 1 papers
- ASAP1 (ArfGAP with SH3 domain, ankyrin repeat and PH domain 1): score 0.30; CTD; 1 papers
- MEX3C (mex-3 RNA binding family member C): score 0.30; CTD; 1 papers
- MS4A4A (membrane spanning 4-domains A4A): score 0.30; CTD; 1 papers
- WWOX (WW domain containing oxidoreductase): score 0.30; CTD; 1 papers
- RBM47 (RNA binding motif protein 47): score 0.30; CTD; 1 papers
- FAM20A (FAM20A golgi associated secretory pathway pseudokinase): score 0.30; CTD; 1 papers
- ETNK1 (ethanolamine kinase 1): score 0.30; CTD; 1 papers
- ZFAND3 (zinc finger AN1-type containing 3): score 0.30; CTD; 1 papers
- HERPUD2 (HERPUD family member 2): score 0.30; CTD; 1 papers
- NDEL1 (nudE neurodevelopment protein 1 like 1): score 0.30; CTD; 1 papers
- SH3BGRL2 (SH3 domain binding glutamate rich protein like 2): score 0.30; CTD; 1 papers
- AKAP19 (A-kinase anchoring protein 19): score 0.30; CTD; 1 papers
- MAML2 (mastermind like transcriptional coactivator 2): score 0.30; CTD; 1 papers
- ACRBP (acrosin binding protein): score 0.30; CTD; 1 papers
- AOPEP (aminopeptidase O (putative)): score 0.30; CTD; 1 papers
- MIR22HG (MIR22 host gene): score 0.30; CTD; 1 papers
- SLC22A16 (solute carrier family 22 member 16): score 0.30; CTD; 1 papers
- ANKRD9 (ankyrin repeat domain 9): score 0.30; CTD; 1 papers
- BEND2 (BEN domain containing 2): score 0.30; CTD; 1 papers
- CMTM2 (CKLF like MARVEL transmembrane domain containing 2): score 0.30; CTD; 1 papers
- SIK1 (salt inducible kinase 1): score 0.30; CTD; 1 papers
- RASGEF1B (RasGEF domain family member 1B): score 0.30; CTD; 1 papers
- CAMSAP1 (calmodulin regulated spectrin associated protein 1): score 0.30; CTD; 1 papers
- ZFC3H1 (zinc finger C3H1-type containing): score 0.30; CTD; 1 papers
- APOBEC3A (apolipoprotein B mRNA editing enzyme catalytic subunit 3A): score 0.30; CTD; 1 papers
- C9orf72 (C9orf72-SMCR8 complex subunit): score 0.30; CTD; 1 papers
- JMJD1C (jumonji domain containing 1C): score 0.30; CTD; 1 papers
- NEAT1 (nuclear paraspeckle assembly transcript 1): score 0.30; CTD; 1 papers
- TREML1 (triggering receptor expressed on myeloid cells like 1): score 0.30; CTD; 1 papers
- LILRA5 (leukocyte immunoglobulin like receptor A5): score 0.30; CTD; 1 papers
- MYZAP (myocardial zonula adherens protein): score 0.30; CTD; 1 papers

Disease: Juvenile psoriatic arthritis
UMLS: C3714758
